PAK3 (p21 (RAC1) activated kinase 3)
Homo sapiens, KEA3, STRING library

Content: functional partners from STRING

Associated proteins (1377):
NAP1L5 TNS1 CLXN LRP11 FLNC AKAP14 HPCAL1 PREX1 VSNL1 UTRN ARL5A UNC79 ARL8A SRC PRKAA1 ZDHHC9 ST8SIA3 LSAMP TMEM35A CADM2 SST TMEM215 ARHGEF7 SYNDIG1 GNAI1
NOTCH2NLA DUSP15 EFNB1 ARL4D MAPK10 CYFIP1 JAK2 JADE3 PLK4 RALB PRICKLE3 DAAM1 AKT1 PKN2 ACVR1B MAP3K3 RLIM TESK1 PKMYT1 STYX PKN1 GUCY2F CDK6 CDK10 HSP90AB1
THRAP3 KREMEN1 LPP KIFAP3 POLA1 ERBIN GIMAP6 KIF6 NEUROD1 EIF3I EFCAB11 ZDHHC13 BRSK1 SRSF9 CRMP1 VSTM2A RBFOX2 RASGRF2 SMARCE1 PBK CADPS SCD5 PPAN LIMK1 MYL11
CDK3 MAP3K21 LCP2 ACVRL1 CNKSR1 SNRNP27 RBFOX3 CTBP1 ARL15 AMER2 ACTR3B TGFBR1 CCNI MCM5 MYH1 PAK1IP1 RALA NCS1 ARHGDIB FEM1C EPHA10 ARHGAP1 MYO18A PLEKHH3 AFDN
CDC34 FILIP1 EPN1 ACTG2 GJD2 CETN2 UNC13A ARL9 MYH7B KIF19 CDH5 SMARCA1 LTK TYK2 AKT2 MYO5B KIF5B CDK16 LIMS4 PDK1 CALY TCEAL6 TSSK3 PRKAA2 GRIN2B
EDA2R PNMA8B KIF1C GPN2 DCAF12L1 PRKCE DUSP6 CCNP AURKC TXK SEZ6L STK24 VAV3 NOL4 ARHGAP27 MYO9A ARHGAP45 SYP GRIA2 NLGN4X TBR1 SNAP25 FRK CAVIN4 NCALD
NIM1K MAP3K11 PPM1G RHOG CDKL2 CYLC1 CHRM1 DUSP4 WAS ZAP70 PPFIA2 HACD1 PRKAR2B ARPC1A MYL6B AFF2 ATCAY GSTM5 KLHDC10 IGF1R DMRT1 SEPTIN2 ROBO3 NTRK2 POTEE
UBFD1 NAP1L6P GABRA3 RASGRP3 CDH10 PABIR3 CAMK4 DCTN2 LAMC1 SPHKAP INF2 RIPK1 SCRT1 CDH22 SLC9A7 CDKN3 MBTPS2 KSR2 RIPPLY2 CETN3 DLG3 KIF22 RHOF DOCK9 GRIK1
SLC8A2 SYNJ1 IKBKE CAMKK2 PTPRT FBLIM1 ATP11C RAC3 TSPAN7 PRKCH ARF5 EGFLAM GMIP MALRD1 ERN1 ITGB1 SSH3 CCNE2 USP9X NTRK1 MDC1 RASGRF1 PLXNB3 ARL5C ACTR3C
TYRO3 TSSK2 HCN1 PRKACA KCNIP4 TEC RABL2A XIAP YWHAE RND3 DUSP5 ITGA1 IRAK1 ROCK2 CALN1 GAP43 RAB2A DYNLL2 RIPK2 MAPK15 ARL11 PAK5 RHOA RHEB EPHA2
DSTN MYO1B SSH1 ACVR1C ARHGAP19 RTL9 KSR1 SULT1C2 GABRQ HAS2 PCSK2 ATP6V0C PRKACB REPS2 SGK2 RAP1GDS1 SVOP GPRASP2 SYN1 PHF7 ACTG1 DUSP14 KIF4B CDC14B ADCYAP1
CHN1 PDK4 EZR UBR5 PTK7 ROR2 STK39 TENT5D TNNI3K ARHGEF38 UPRT EYS CCNB1 TNNC2 AVPI1 CCNI2 GDAP1L1 KLHL15 USP32 TMEM273 DVL3 ARL4C CHD7 AIF1 DYNLL1
MYL10 MAPK9 AJUBA CTNND1 KIF5C SLC12A5 NEK6 GUCA1C MYH15 RHOQ LAMA5 RADIL IRAK3 ACTR2 CBL DOCK11 DIRAS3 FRRS1L GRIA1 DAG1 PRKCI DUSP7 MAPK12 REM1 ILK
MAPK8IP2 ELAVL3 AMMECR1 IP6K3 ARHGAP32 ROR1 CIT AIF1L HDX BMPR2 CAMK1G SOX3 FXR2 SCARB2 CA10 NAP1L3 SAMD4B PLEKHG4B MCF2L2 FYN ITGB3 PLK1 MYH3 MSN MYO10
CRB2 TAB3 SEPTIN1 ZBTB37 MYL3 BCKDK MATK TCEAL5 CTTN KCNQ2 FRMPD4 KIF2A ALAS2 NKX2-2 MAPK11 WEE1 RAPSN ARL14 SNAP91 PTBP3 DMD KIF16B KRAS EPHA6 CD86
SQLE NRXN3 CBLN4 PTEN CDC14A DUSP10 WASF3 CDK15 LRRK2 EFCAB6 STK32C TPRG1L CABP4 CHRNA1 SLC2A13 GRIN2A MTURN NECAP1 RIMS1 POTEF ADAM15 DLX1 ANK3 DUSP19 PRMT5
ABL1 EPHA3 MLKL CIB2 ATP2B3 TMEM196 UBLCP1 TRPC5 CIB3 SCEL RAB12 RRAD EFHC2 TSSK6 CDC42BPG CAMTA1 GPM6A DNM3 ELF4 MAPK8 SEPTIN6 VAV1 PKN3 XRCC3 PTK6
YWHAQ LONRF3 ROS1 FMNL1 SLITRK5 MYO3B RERGL GNB3 RASGRP2 CDKL4 RHO BTK ARAF PRKACG MYO1E SH3GL2 MYO18B FGD1 CALML5 HAS1 ACVR1 ST3GAL6 TNRC6C RERG EFR3B
SEPTIN12 LRRC1 TMEM163 ADGRG4 MSL3 ZDHHC22 CHP2 RAP2C SPOP SEPTIN3 ENTHD1 AMOT KIF23 NHS LAMA4 NCAN CLIP4 SCGN B4GALT3 CACNG3 FEV DNAJC6 EFCAB13 MAP3K14 TRIP4
CALML6 LAMC2 PTPDC1 TBC1D8B CHMP4B NCAM1 DIRAS2 CCNA2 CTNND2 RASL10A AP3B2 KIF13B TSSK4 LRRTM3 TGFB1I1 RHOBTB1 MPP3 KIFC3 RAD51C NTRK3 ARHGAP6 EPHB2 PAK4 JAG2 LCK
LAMA3 MAPK3 KIF12 CAMTA2 MYO9B PRICKLE1 AURKA CDC25A STMN1 SEMA3A FIGNL1 LMO7 MYLK3 TARS2 FXR1 MYO15A CD80 SPTB SLITRK1 UTP14A CHIC1 FMR1 FHL3 HRAS GOLPH3
CELF5 HSP90AA1 PPM1L GNG12 CDC42 DUSP26 LY6H CCNB2 KIF14 CABP5 CABP7 POTEJ RHOH CDKL1 SLC24A2 EPHA1 DUSP21 MAPK6 MYH2 CAMK2G CALML3 CLTB PLXNA1 SSH2 PPP2R5B
CDC42BPA HECA STK32B RGS8 ILF3 DBN1 SPTBN1 ARR3 CTNNA1 RRAS2 PCYT1B CDC25C PPEF1 KCNIP1 GALNT12 BOP1 LIMD1 SRMS DUSP8 DCP2 NEGR1 ARRB1 ARL8B RASGRP4 BCAT1
YIPF6 CDK1 CCNG1 KIF11 IQSEC3 NAE1 MYO1F ARSF ARL10 LRRC7 SEPTIN5 MAPKAPK2 NAP1L1 SGK1 NEK3 ENPP2 PRPS1 ARHGDIA LMCD1 RAP2A USP14 KIFC1 SLMAP KLHL4 MAP3K4
JAK1 ACVR2A STYXL1 ZDHHC17 LIMS3 PPM1E PAXIP1 CASK PDE6G DSTYK PPP2R5E KIF3A IQSEC2 MAP2K4 WSCD1 MAPKAPK3 MAGI2 RPS6KA3 RIPK3 VAV2 EPHB4 EFNB2 UBE2A LONRF2 IQCB1
ARF4 SPTBN4 PDK2 ABR CACNG2 MYL6 NOVA2 TRAP1 ROBO1 MAP3K10 OPCML GNB2 CDK2 GLRA2 RASIP1 MID2 LIMCH1 RIPPLY3 IGDCC3 AKAP12 MYH13 KREMEN2 MYL4 GAD2 DSCAM
SULT1C4 WDR31 MAP2K1 DACH2 MYLK PSMD6 ARF3 PRKCQ OCRL HPCA NOTCH2 SKI IRAK4 RAD51B GNAZ EFCAB7 RPS26 DUSP18 CIB1 LAMA1 PWWP3B CTNNA2 CPXCR1 CELF3 EPHA4
CCNJL SOS2 SYT1 UBE2R2 GABRG2 SMG1 SCN3B SEPTIN7 MYO5C MYO1G MEOX2 CCNA1 DNER YWHAB RALGPS2 MAP2K5 FHL1 ACTC1 PIN4 ASB11 DPP6 ARHGEF9 TNS3 GRM5 RAC2
GEM CALB1 FGF12 SLC7A14 KIF21B RHOC DUSP3 CNTN1 ANKK1 PRICKLE4 MAP3K20 DUSP13B CAMK2D RPS12 ARHGEF25 SLITRK3 NEFM ARX NOVA1 ARHGAP15 YWHAZ CTBP2 CDC42EP3 KIF24 ARHGEF6
EPHB1 LRFN5 THOC2 GRM3 RAP1B NELL1 ACTR3 ESR1 TRIP6 DNAJC27 CDK19 KLHDC2 SLC25A14 JPH4 NXF5 MYO1D PTK2 CHP1 CDC25B KIF3B ZC4H2 MYH6 LYN RPS6KB2 ARHGEF4
RASL11A MAP2 PVALB RGS7BP RAP2B RAD51D MOS RAB3C ZNF41 MAPK13 FMN2 RHOB ZNF157 FES GIMAP4 TSSK1B RHOU EDIL3 KIF4A PDPK1 TESK2 TUBB2B STXBP4 ALG13 MYL5
RAB25 MAPK4 SPTBN2 PPP3R1 SLIT1 ARL3 HNRNPL CDK4 SYT4 NOTCH3 SPOPL ABCC8 PLEKHG6 MBNL3 CALM3 FAIM2 SNX12 ARL17B MYL12A ITK MET SEPTIN4 MAP3K2 LIMS2 CYB5R1
SPIN3 RASGEF1B DUSP2 CDKL5 CHMP4A RDX DIPK2B BRSK2 PAK2 DNMBP ERC2 EFNB3 GSK3B EFCAB3 GIT1 MYO7B CDKN1A UBE2G1 NCF4 RACGAP1 RAB39A PAK1 ILKAP PIM1 PTPN5
ASTN1 PPP1CC FEM1A RHOT1 KIF13A CDK5R2 SERPINI1 CIB4 DST RAB2B ARHGAP12 KIF21A AAK1 MAP2K7 CETN1 SEPTIN9 WASL DSCAML1 CALM2 RASD2 MBP BMX MRPS24 SCRIB EPN2
MAPK1 GRIA4 CAMK1 RRAS APLP1 STYXL2 HPCAL4 DUSP23 PHLPP2 RPS6KA6 CFL1 B4GALT7 PCDH17 TCF3 HINT2 CAMK1D MYH11 SPATA13 TBK1 ALK ACTL6B SLC5A11 KLHL1 PPP2R5C NEK2
KCNC2 SNCA RASD1 KIF20B PPP1R12B INSRR CD28 RAD54B JAKMIP2 RPP21 CTPS2 ATG4A PPP2R5D RHEBL1 LRRTM1 MTMR8 PDZD2 CYTIP ARL17A TCEAL7 AMPH STMN3 IL1RAPL1 TESC ARHGDIG
SLC6A1 B3GNT5 RNASEL KIF17 TES MYH10 CRK RHOD HINT1 MYT1L APP DOCK3 ACTA1 ATP6V1B1 TAF5 RASL10B DUSP29 KALRN EFCAB9 MST1R TAGLN3 PLK5 SYNDIG1L KLHL13 DMPK
POTEI SLC4A8 NEBL ARL16 RAB4B PPM1F MYO1C WSCD2 MAST1 ARF1 MYH8 PRKX TSC1 ALG2 SVIL SPAST ARHGAP29 KIF26A CYB5R4 JUP DDX3X PGBD5 RAB14 KIF1B MUSK
TRIO YWHAH RASL11B INSR NELL2 PKDCC SGK3 EGFR FGF13 KIF1A STARD9 CABP1 RAD54L ELAVL2 CHEK2 KMT2E OCM2 CNKSR2 HUWE1 RACK1 PPM1K CCNB3 GABRA1 CELF4 RHBDL3
CNTNAP2 JAK3 PPP2R2B MRAS WBP4 CRYBA2 GRIA3 FMN1 EPHA7 SPATA21 ANKS1B FSTL5 MYO7A RAB11B CLCN4 CALML4 INA DCX DRC8 KIF2C HTR5A OPHN1 RGS7 RRAGB RAPGEF1
GABRB3 SRGAP3 B4GALT1 TAF7L STON2 GGPS1 YWHAG OXSR1 WEE2 ZYX CPLX2 INSM1 SAMD4A MAPK7 STK38L EPHA5 CYFIP2 DDX27 CENPE TNS4 PCDH9 MERTK AMER3 MYO1A MAP2K6
STK11 ARF6 ITSN1 GNB5 MYL12B KLHDC9 FGR CDK14 GUCA1B CAMKK1 EPHB6 ERAS DVL1 ACTB LRRK1 PJA1 GCHFR DNM1 TGFBR2 MYL2 ELAVL4 GDF10 RAB9B GAK IRAK2
GNAO1 ACTA2 MYO6 CAMK2B DUSP12 ADCY2 DLG4 WASF2 NRP1 LIMS1 CHM CSK RCVRN MAP3K19 PNCK MYH7 DMC1 ASPM IP6K1 KIFC2 HMCN1 PDK3 SLIT3 TIAM1 HTT
MYO1H MYH9 GPRASP3 ARL4A PCDH19 FHL5 REM2 CALM1 KIF18B PLCB1 GABRG1 RHOV KIF27 ARL5B RALGPS1 B4GALT2 DLG1 TNS2 MYL9 MYLK2 AGRN AMHR2 SLIT2 KCNIP3 MYL7
RBFOX1 PXN AURKB DUSP22 RALYL RHOBTB3 CRB1 RIT1 YES1 BCLAF3 NCK1 MAP3K1 PLK3 MYH4 RAP1A MYL1 E2F1 TPPP GNPTG SYT11 FHDC1 MYO5A GSTA4 MAMDC4 ARL13B
RIMS2 MYLK4 FLNB IKBKB CFAP47 LAMB2 BUB1B-PAK6 NCK2 DUSP28 CUL4B ARL1 A1BG-AS1 MAP7D2 ZNF185 GNA12 MAP2K3 MAGEC3 HAS3 RAB4A CYB5R3 RHOT2 KCNIP2 IQGAP3 TNNC1 ARHGAP9
CCNO ZDHHC15 VSTM2B FAT4 PDP2 MCM3 CCK RAB39B PPP1R12A NAP1L4 PASK NEUROG3 LAMB3 MMD2 ROCK1 ZNF711 MYH14 NYX MAP2K2 MPP2 TYMS TPTE2 DVL2 NPFFR1 CDK18
MTOR BMPR1B CHD5 PFN2 BLK MAP1B ABCA4 TMEM250 PIM2 GFER SLC17A6 NRXN1 KIF20A TCEAL2 CHN2 CAMK2A GNB1 RASL12 BMPR1A KIF5A PKIG KLHDC1 STK32A LAMC3 DCLK1
ATP6V1H NISCH GRID2IP SPTBN5 TIAM2 CNTN2 SOD2 FER MYO16 TRIM23 MAPK14 STK17B PRICKLE2 HCK PTPRN CHMP4C EPHB3 ZCCHC12 PLXNA4 KIAA1210 KIF15 SRRM4 OCM FHL2 JAG1
IQGAP2 IQGAP1 SULT4A1 DAAM2 DUSP1 RIT2 MAP3K8 GNB4 ALAS1 FBXO42 CHUK CACNA1A EPM2A ACSL4 WTIP CHGA BRAF CFL2 ACOT7 CYB5R2 EPN3 GRIK3 KIF2B ERN2 PLK2
STMN2 SOS1 CDK5 RHOBTB2 CCNG2 SCG3 RASGRP1 RHOJ ITGB1BP2 CALB2 CCNE1 TPTE EPHA8 ARPC1B TEN1-CDK3 AGTR1 LIMK2 SCN2B ATP1B4 GUCY1A1 DIAPH2 NOTCH1 PTPRZ1 STK3 PRKCD
CEP70 ROBO2 SCN2A BCR KIF18A STK38 PRKAB2 STMN4 IP6K2 ST3GAL3 DUSP9 MCF2 ATP4B CPLANE2 KIF3C SLC32A1 PLXNA2 RAB11A GSTM3 BRWD3 PCDH11X ARL6 ZKSCAN1 AXL ARHGEF37
RAB42 MAP3K9 PRKCZ RND2 TMEM130 GSK3A VSIG1 TENM1 NAP1L2 DIRAS1 KIF25 ITGA10 MYO19 ABL2 MAP3K7 RPS6KB1 CLVS2 NUAK1 CCNF RAC1 PLXNA3 GRB2 RAD51 CTNNB1 LAMA2
GABBR2 RABL2B CSRNP3 CHGB LRRC3B LHFPL1 SYT13 AKT3 WASF1 IGFBPL1 DRP2 NRAS IPMK GIT2 FLNA GUCA1A RABEPK LURAP1 ATP6V1B2 NSMAF RND1 RTN1 RAF1 PPP1CB ACVR2B
PREX2 VAMP4 PPP2R5A RNF10 KIF26B ACOT9 KLHL20 CABP2 MYO3A NF2 LMO3 PPP3R2 CDC42BPB LAMB1 SYK DUSP16 KIF9 NCF1 CDK17 GEMIN8 KIF7 PGAP3 RIPK4 DLG2 ENOX2
ECPAS NEK7
